GO term: leucyl-tRNA aminoacylation
Species: Canis lupus familiaris
Database: Gene Ontology annotations
Description: The process of coupling leucine to leucyl-tRNA, catalyzed by leucyl-tRNA synthetase. The leucyl-tRNA synthetase is a class-I synthetase. The activated amino acid is transferred to the 2'-OH group of a leucine-accetping tRNA. The 2'-O-aminoacyl-tRNA will ultimately migrate to the 3' position via transesterification.
Identifier: GO:0006429
Parent terms: is a tRNA aminoacylation for protein translation
Aspect: biological process
Evidence codes: IBA biological aspect of ancestor; IEA electronic annotation

Genes annotated directly (2):
- LARS2 (leucyl-tRNA synthetase 2, mitochondrial): involved in, IEA; IBA
- LARS1 (leucyl-tRNA synthetase 1): involved in, IEA
